# regulation of aerobic respiration (GO:1903715)

Organism: Homo sapiens
Source: miEAA, GO Annotations indirect mature

microRNAs (173):
hsa-miR-6894-5p, hsa-miR-4505, hsa-miR-6780b-5p, hsa-miR-4296, hsa-miR-4433a-3p, hsa-miR-3116, hsa-miR-7-5p, hsa-miR-15b-5p, hsa-miR-3916, hsa-miR-935, hsa-miR-615-3p, hsa-miR-6787-3p, hsa-miR-4428, hsa-miR-7847-3p, hsa-miR-940, hsa-miR-15a-5p, hsa-miR-8081, hsa-miR-3199, hsa-miR-1915-3p, hsa-miR-1304-3p, hsa-miR-6859-5p, hsa-miR-6819-5p, hsa-miR-18b-5p, hsa-miR-6764-5p, hsa-miR-641,
hsa-miR-3922-3p, hsa-miR-342-5p, hsa-miR-4747-5p, hsa-miR-365a-5p, hsa-miR-455-3p, hsa-miR-498-5p, hsa-miR-361-5p, hsa-miR-765, hsa-miR-6516-5p, hsa-miR-6817-3p, hsa-miR-766-5p, hsa-miR-6755-3p, hsa-miR-5196-5p, hsa-miR-4664-5p, hsa-miR-3613-3p, hsa-miR-6747-5p, hsa-miR-365b-5p, hsa-miR-6787-5p, hsa-miR-4279, hsa-miR-6744-3p, hsa-miR-4735-3p, hsa-miR-6131, hsa-miR-214-3p, hsa-miR-5787, hsa-miR-125b-2-3p,
hsa-miR-4487, hsa-miR-4772-3p, hsa-miR-6732-5p, hsa-miR-2861, hsa-miR-4772-5p, hsa-miR-7111-5p, hsa-miR-7114-5p, hsa-miR-134-3p, hsa-miR-4271, hsa-miR-4709-3p, hsa-miR-4635, hsa-miR-3617-5p, hsa-miR-4651, hsa-miR-3185, hsa-miR-15b-3p, hsa-miR-1-5p, hsa-miR-196a-5p, hsa-miR-3125, hsa-miR-6878-3p, hsa-miR-572, hsa-miR-6870-5p, hsa-miR-3065-5p, hsa-miR-124-3p, hsa-miR-4755-3p, hsa-miR-2276-3p,
hsa-miR-100-5p, hsa-miR-4322, hsa-miR-3136-3p, hsa-miR-4723-5p, hsa-miR-513b-5p, hsa-miR-195-5p, hsa-miR-548aa, hsa-miR-6745, hsa-miR-6872-3p, hsa-miR-7154-3p, hsa-miR-661, hsa-miR-8052, hsa-miR-4533, hsa-miR-924, hsa-miR-625-5p, hsa-miR-370-3p, hsa-miR-4725-3p, hsa-miR-7155-3p, hsa-miR-937-3p, hsa-miR-203b-3p, hsa-miR-6781-3p, hsa-miR-548z, hsa-miR-5192, hsa-miR-3152-3p, hsa-miR-5698,
hsa-miR-1-3p, hsa-miR-7158-3p, hsa-miR-6807-5p, hsa-miR-6890-3p, hsa-miR-937-5p, hsa-miR-7155-5p, hsa-miR-6778-3p, hsa-miR-4787-5p, hsa-miR-548ac, hsa-miR-548h-3p, hsa-miR-26b-5p, hsa-miR-4777-3p, hsa-miR-1908-5p, hsa-miR-548d-3p, hsa-miR-4680-5p, hsa-miR-663a, hsa-miR-92a-3p, hsa-miR-18a-5p, hsa-miR-2682-3p, hsa-miR-4757-5p, hsa-miR-627-5p, hsa-miR-6812-5p, hsa-miR-16-5p, hsa-miR-2355-5p, hsa-miR-378a-5p,
hsa-miR-222-3p, hsa-miR-423-3p, hsa-miR-4690-5p, hsa-miR-4731-5p, hsa-miR-1296-5p, hsa-miR-1236-3p, hsa-miR-383-5p, hsa-miR-296-3p, hsa-miR-4695-3p, hsa-miR-6499-3p, hsa-miR-3176, hsa-let-7b-5p, hsa-miR-548bb-3p, hsa-miR-548t-3p, hsa-miR-4726-3p, hsa-miR-186-5p, hsa-miR-4743-5p, hsa-miR-363-5p, hsa-miR-4534, hsa-miR-3139, hsa-miR-4768-3p, hsa-miR-4265, hsa-miR-6805-5p, hsa-miR-665, hsa-miR-6880-5p,
hsa-miR-122-5p, hsa-miR-4716-3p, hsa-let-7a-5p, hsa-miR-6794-5p, hsa-miR-6737-5p, hsa-miR-28-5p, hsa-miR-4278, hsa-miR-1301-3p, hsa-miR-6840-3p, hsa-miR-361-3p, hsa-miR-708-5p, hsa-miR-128-3p, hsa-miR-4779, hsa-miR-3659, hsa-miR-548ap-3p, hsa-miR-608, hsa-miR-3663-5p, hsa-miR-877-3p, hsa-miR-4457, hsa-miR-193b-3p, hsa-miR-6736-3p, hsa-miR-3529-3p, hsa-miR-6728-3p
